proline transport
Escherichia coli K-12, Gene Ontology annotations

The directed movement of proline, pyrrolidine-2-carboxylic acid, into, out of or within a cell, or between cells, by means of some agent such as a transporter or pore.

Identifier: GO:0015824
Parent terms: is a neutral amino acid transport; is a L-amino acid transport
Aspect: biological process
Evidence codes: IBA biological aspect of ancestor; IDA direct assay; IEA electronic annotation; IMP mutant phenotype

Genes annotated directly (1):
- putP (proline:Na(+) symporter): acts upstream of or within, IMP PMID:3007935; IDA PMID:3512540 | involved in, IEA; IBA
